Organism: Sus scrofa
Source: Gene Ontology annotations
Aspect: molecular function
Evidence codes: IBA biological aspect of ancestor; IEA electronic annotation

Genes annotated directly (3):
- CENPC (centromere protein C): enables, IEA; IBA
- MLH3 (mutL homolog 3): enables, IBA
- MSH2 (mutS homolog 2): enables, IEA

GO term: centromeric DNA binding
Binding to a centromere, a region of chromosome where the spindle fibers attach during mitosis and meiosis.
Identifier: GO:0019237
Synonyms: centromere binding
Parent terms: is a sequence-specific double-stranded DNA binding
